# co-transcriptional mRNA 3'-end processing, cleavage and polyadenylation pathway

Organism: Gallus gallus
Source: Gene Ontology annotations
Aspect: biological process
Evidence codes: IBA biological aspect of ancestor; IEA electronic annotation; ISS sequence or structural similarity

Any process involved in transcription termination-coupled 3' processing of RNA polymerase II mRNA transcripts by the 3' end cleavage and addition of a poly(A) tail.

Genes annotated directly (2):
- CPSF6 (cleavage and polyadenylation specific factor 6): involved in, ISS
- SSU72 (SSU72 homolog, RNA polymerase II CTD phosphatase): involved in, IBA; IEA

Genes annotated directly: involved in, IEA (4):
NUDT21, CPSF7, PAPOLB, CPSF3

Identifier: GO:0180010
Synonyms: cotranscriptional 3' processing of RNA polymerase II mRNA transcripts
Parent terms: is a mRNA 3'-end processing; is a co-transcriptional RNA 3'-end processing, cleavage and polyadenylation pathway
